Gene list: MP:0001327 decreased retinal photoreceptor cell number
Species: Mus musculus
Database: Enrichr library MGI Mammalian Phenotype 2017
Set type: genes associated with a phenotype

Genes (24):
Cln3, Rp1l1, Mertk, Cngb1, Atxn7, Crb1, Chm, Pde6g, Ndp, Oat, Tulp1, Clcn3, Gdf11, Pde6a, Pde6b, Otx2, Vldlr, Rlbp1, Guca1a, Sema4a, Tyr, Rho, Atp8a2, Rp1
